regulation of modification of synapse structure, modulating synaptic transmission
Macaca mulatta, Gene Ontology annotations

Any process that regulates the modification of synaptic structure and as a result regulates synaptic transmission.

Identifier: GO:0098987
Parent terms: is a modulation of chemical synaptic transmission; is a regulation of modification of synaptic structure
Aspect: biological process
Evidence codes: IEA electronic annotation

Genes annotated directly (2):
- ZDHHC17 (zinc finger DHHC-type palmitoyltransferase 17): involved in, IEA
- KIF5B (kinesin family member 5B): involved in, IEA
